Organism: Homo sapiens
Source: MSigDB 2026.2.Hs, GO biological process

Members (41):
AKIRIN1 C3AR1 C5 C5AR1 CCL2 CCL3 CCL5 CD200 CD200R1 CD81 CD9 CMKLR1 CSF1 CSF1R CX3CL1 CX3CR1 CXCL17 DDT EMILIN1 IL34 MAPK1 MAPK3 MDK MIF MIR128-1
MIR24-1 MMP14 MSTN MTUS1 P2RX4 P2RY12 PTK2 PTK2B RARRES2 RTN4 SLAMF8 STAP1 THBS1 TNFSF18 TREM2 TRPV4

Set: GOBP_REGULATION_OF_MACROPHAGE_MIGRATION
regulation of macrophage migration
Exact source: GO:1905521
